Gene-disease associations from all sources, text mining included, DisGeNET
Organism: Homo sapiens

Advanced tarsal ossification: INPPL1, PTH1R, SLC35D1, CANT1
Adynamic bone disease: PTH, FGF23
Aeromonas caviae infection: TRIM33
Afferent Pupillary Defect: SH3BP2
African Hemochromatosis: TFRC
African swine fever: MX1
After pains: IL6, NPY, TNF, NOX4, ZNRD1ASP
Afterbirth pain: CYP2D6
Aganglionosis of the small intestine: EDNRB
Age-Related Macular Degeneration type 11: CST3
Aged leonine appearance: TWIST2
Agenesis of canine: DDX59
Agenesis of central incisor: NEK1
Agenesis of incisor: DLX3, GLI2
Agenesis of internal carotid artery: FOXI3
Agenesis of mandibular central incisor: EIF4A3
Agenesis of maxillary incisor: RIPK4
Agenesis of maxillary lateral incisor: BLM, NAA10, BCOR, PGAP3, B3GLCT
Agenesis of molar: EDA
Agenesis of pineal gland: VAX1
Agenesis of premolar: EDA, FGF3
Agenesis of pulmonary artery: CRTAP
Agenesis of pulmonary vessels: STRA6
Agenesis of the anterior commissure: TUBB3
Agenesis of vagina: GALT
Ageusia: BDNF, TAS2R38, TAS1R3
Aggregated erythrocytes: ANXA5, VWF, RN7SL263P
Aggressive outburst: GLDC, CUL4B
Aggressive papillary tumor: VHL
Aggressive personality: MAOA
Aging: LRP1B
Agonadism: TRAIP, NR5A1
Agoraphobia without panic disorder: FMR1
Agraphesthesia: ATP6AP2
Agraphia: GRN, MAPT, C9orf72
Agricultural Workers' Diseases: PON1
Air cyst: STAT3, IFNG, IFNGR1, IL12RB1
Airway Remodeling: CCN4
Akatamathesia: COPD
Akinetic Mutism: PRNP
